mitotic intra-S DNA damage checkpoint signaling
Canis lupus familiaris, Gene Ontology annotations

A mitotic cell cycle checkpoint that slows DNA synthesis in response to DNA damage by the prevention of new origin firing and the stabilization of slow replication fork progression.

Identifier: GO:0031573
Synonyms: intra-S DNA damage checkpoint; mitotic intra-S DNA damage checkpoint; signal transduction involved in intra-S DNA damage checkpoint
Parent terms: is a mitotic DNA damage checkpoint signaling
Aspect: biological process
Evidence codes: IBA biological aspect of ancestor; IEA electronic annotation

Genes annotated directly: involved in, IBA; IEA (5):
- FANCD2 (FA complementation group D2)
- MRE11 (MRE11 homolog, double strand break repair nuclease)
- MUS81 (MUS81 structure-specific endonuclease subunit)
- RAD17 (RAD17 checkpoint clamp loader component)
- RAD9A (RAD9 checkpoint clamp component A)

Genes annotated directly: involved in, IEA (8):
- A0A8I3P6F9
- ATF2 (activating transcription factor 2)
- CHEK2 (checkpoint kinase 2)
- EME1 (essential meiotic structure-specific endonuclease 1)
- HUS1 (HUS1 checkpoint clamp component)
- LOC119877459 (checkpoint protein HUS1)
- NEK11 (NIMA related kinase 11)
- TIPIN (TIMELESS interacting protein)
